Gene set: MXI1
Species: Homo sapiens
Database: Harmonizome dataset JASPAR Predicted Human Transcription Factor Targets 2025
Description: MAX interactor 1, dimerization protein. Expression of the c-myc gene, which produces an oncogenic transcription factor, is tightly regulated in normal cells but is frequently deregulated in human cancers. The protein encoded by this gene is a transcriptional repressor thought to negatively regulate MYC function, and is therefore a potential tumor suppressor. This protein inhibits the transcriptional activity of MYC by competing for MAX, another basic helix-loop-helix protein that binds to MYC and is required for its function. Defects in this gene are frequently found in patients with prostate tumors. Three alternatively spliced transcripts encoding different isoforms have been described. Additional alternatively spliced transcripts may exist but the products of these transcripts have not been verified experimentally. [provided by RefSeq, Jul 2008] (NCBI Entrez Gene Database, 4601)
Link: https://ncbi.nlm.nih.gov/gene/4601
Set type: transcription factor
Association: target gene-transcription factor associations predicted using known transcription factor binding site motifs
Measurement: association by computational motif search

Genes (2500):
TFDP1, TMEM204, DDX18, MXRA8, GTPBP6, MOCOS, CENPS-CORT, ZNF835, VDR, OR4F17, H4C15, KRTAP5-11, PRR20E, TBC1D3G, RGS14, TEX28, TKTL1, SGPP2, GYG2, GPS1, GET4, KRT85, DUT-AS1, CSF2RA, WFDC5,
SLC38A1, KRTAP9-9, KLHL30, RNF14, RGS9BP, GGACT, TGFBRAP1, FXYD2, SYT12, LDLRAD1, WFDC1, NAT8, BPIFB2, SCARA5, CLIP4, SH2B3, KRTAP9-4, CLCF1, ILF3, CAPN12, CGREF1, PRSS53, TIMM13, TRIM6-TRIM34, ZNF212,
KRTAP9-2, HMMR, DSCAM, FAM184B, TBC1D28, PGLYRP4, TMEM52, APOL5, TMEM213, IGFN1, HTR3C, SH3BP5, FYB2, LAMP1, ZNF565, ZZZ3, MZB1, SRMS, IGF2R, YDJC, ADAMTS13, POTEB3, LRRC37A3, ANXA8L1, ZNF324,
RERE, TTC24, CLUL1, KRTAP9-7, CEP131, FZR1, SEMA3G, PTS, XAGE1A, CFAP100, MARCO, LGALS16, LMBRD1, PRR23D2, PCNX4, CST7, TMEM235, ADGRL4, CDHR4, KRTAP9-3, CORT, SLC22A12, VN1R5, SFTPA1, STMN1,
ALDH3B1, TBCEL, KRTAP5-7, NHLRC1, SELENOP, LHFPL7, LINC02854, FOXN1, ALDH3B2, CSF2RB, GPNMB, GALT, UGT1A1, FMR1NB, EMID1, GPHRA, RNASE12, VIL1, CIB4, KRTAP9-6, LGALS3, MPZ, AVPR2, ORAI2, VPS72,
GUCA1ANB-GUCA1A, MPC1L, PPY, TRAPPC5, TSNARE1, SPNS1, VPS11, GNPDA1, ARC, LRRC26, CLEC18C, JAKMIP3, WFIKKN1, UBTD1, IL17C, LRTM1, FAM9A, SDF4, CAPN8, ASB2, GPX2, CSP2, DOC2A, OR2V1, RXRA,
GPAA1, APOBR, SLC46A1, AWAT2, GINS2, TMPRSS4, LOC107987479, DUSP13B, CIART, HRAS, PPP1R1B, LIMK1, ZNF438, PSG8, MAMDC4, CD81, SAP25, IL34, CLCN7, TRPV3, OBP2A, GPM6B, TBC1D3I, CST5, HS3ST1,
CSTB, CAMSAP3, NPIPA2, MT1HL1, DHX58, LILRA6, EIF2AK2, PKNOX1, RRAGC, MAP1LC3C, SLC25A12, LDHAL6A, LY6D, HPSE, FAAP100, SCGB1C2, FANCG, ASTL, DCDC2C, SEC14L2, SLURP1, LGALS3BP, BRF1, MROH6, F7,
SCARB1, IL4, SLC9A7, PIM2, H2AC11, H2BK1, TAAR2, SPEF1, IQCF2, SLC39A13-AS1, NSFL1C, CRTAM, FGF12, HNRNPH2, TBC1D3K, LY9, CCAR1, OR2M4, PHYHIP, CHRM1, GOSR2, LAMTOR1, TOMT, DLGAP3, ELAC2,
SPDL1, PRSS38, ZNF429, KRTAP9-8, HRK, KRTAP12-1, YKT6, CCR8, LRRN4CL, MRAP2, WDR83OS, GNG14, UBE2Q1, HSF2, INPP5D, ZFYVE26, RBMY1D, TRIM74, RAB3A, DUSP2, CHMP5, MTCH2, PLA2G2A, LSMEM2, SLC45A1,
IMMP2L, PLAT, UBFD1, SIGMAR1, SPAG11B, BAG1, SLC39A11, TERF2, DUS3L, RENBP, PLVAP, RRAGD, EARS2, ASIC2, SFTPA2, ARTN, SLC22A2, SPATA12, KLHL18, MOB2, CHI3L2, HOOK2, DNAJC18, LYG2, FATE1,
RAB40A, ACD, MMP1, KRTAP12-2, BTBD17, BTBD16, OVCH1, GRN, NPIPA8, NUDCD2, TMEM89, CELA1, LCN10, SEPSECS, RRAD, SCGB3A2, SEMA6A, NXPE3, PDE4C, HROB, GARIN1B, GOLIM4, TSR3, CD55, LRIG3,
MMP21, GNPTG, KCNJ2, PIP4P1, WASHC2A, WASHC2C, EEF1AKMT4-ECE2, CTAGE8, CTSD, SPINK9, ADNP2, STAB1, EIF3K, MAP4K1, ZNF613, RAPSN, OLFM2, CHTF18, TKTL2, MCM7, ENTHD1, PSME3, HNRNPCL4, CHMP4B, ANAPC1,
USP14, EIF5AL1, CEL, COL6A2, KLK14, SEC14L3, BECN1, TPSB2, FBXO32, OR7G2, SLTM, VAC14, GALNT15, RCC2, SPTLC1, NLRP5, NFRKB, RTEL1, TRIB3, FBXW4, NKG7, ARSI, ARHGEF18, ARSF, KCNMB3,
PLCH2, EGFL7, BBC3, DNAJC5, TELO2, PDZK1IP1, GLP2R, SLC12A5, SYCE1L, SFT2D3, JADE2, STMN3, PTPDC1, POLG2, GSG1L2, PLA2G2F, GPR143, VSTM1, SERINC4, SLC52A3, TAC3, HCRT, IKBKG, SLFNL1, ZNF138,
HVCN1, KPNA7, NRN1L, SLC7A8, TMEM210, GPR179, CNDP2, S100A7A, ITIH1, CRY2, GYPE, MORN3, DLAT, KCNJ6, CYP4A11, SLC4A9, MBLAC1, RAB14, ADCK5, OR5C1, PMPCB, ARL5C, CLDN9, SEMA3B, SPDYE16,
ZNF512B, GLI2, HNF1A, TEX261, DOK7, KRT80, BZW2, IGFLR1, FAM90A23, FAM236C, FAM90A7, ERLN, SCYGR5, ARLN, FAM90A12, FAM90A11, FAM90A24, FAM90A22, ENO1, SACK1F, POTEH, SLC25A31, AMDHD2, BAX, PNMA6E,
CTSF, INO80, ATIC, RRP7A, GTF3A, ZNF814, DDN, MAP7D2, THAP8, EPS8L2, CUTA, CDK5RAP3, FAM178B, TMEM116, WDR62, SPPL3, GOLGA8B, PTPMT1, CLEC18A, DNPH1, PRTN3, PLD6, GALNS, MTUS1, CHID1,
S100A14, SPTBN4, PRND, FZD9, AK8, USP32, RBM15B, CYP26A1, ACTL7B, LMBR1, GIMAP5, TERT, NPM3, MED28, JOSD1, ACTL8, RAB11FIP1, DYM, WDSUB1, PROC, USP48, SLC1A7, OTUD1, TERB1, SPMAP2,
AAAS, ALPP, DENND2D, AZIN1, CYTH3, SCRIB, NRIP3, CGB8, ERCC3, CDH15, AARSD1, PRDM4, MORC1, MRTO4, SLC24A4, SLC24A1, CLPSL2, KCNH8, MFNG, GPD1, RHOD, STRBP, TMEM39B, TJP3, STK4,
HERPUD1, PLXNB3, CEP152, FOLR2, PLEKHG3, NRN1, CBLN1, SLC12A8, PGLYRP1, METAP1D, PP2D1, SLC41A2, RANGRF, SLC48A1, ANO9, HRNR, PHF10, TENT5B, TMEM238L, EPB41L1, EXD3, TYMS, SLC4A1, MLIP, TIPE2,
TEKT2, EVPLL, CLEC4C, APOC2, ITSN2, IGFALS, ZNF782, PSMD2, CERS3, SUPT20HL2, RFX2, ATAT1, CABP2, GOLT1A, PRR5L, CARNS1, KCNJ11, TMEM86B, PADI6, KIF12, NLRP4, GHRH, MAFK, CYP4B1, MUC20,
MX1, RAB26, TPSD1, COL26A1, TNFAIP8L2-SCNM1, SYCP3, MILR1, SLC35G2, CELA3A, COBL, FGF22, TARP, DNMT3L, PCDHA6, VBP1, FARP1, KCNAB2, FLT3LG, C1QTNF1, NOXA1, SOAT1, MFSD8, GPR32, FIRRM, SPEM3,
SCYGR7, SPMIP5, ZSCAN16, OR2M5, SLC14A2, FREM1, OR4F15, OR5P3, KLRF1, SLC38A7, FBXO41, FAM20C, MAN2A2, CA14, TRAF3IP2, CHRD, SEPTIN8, TBC1D3E, RASA3, INSL5, OR14J1, LYZ, SLC4A8, LENEP, KIF9,
SPATA31A1, TXNL4A, ANGEL1, OR10G2, TRAF3IP3, DCAF11, ADAMTS10, IDUA, OR2AJ1, SPATA31A7, GIMAP6, PALD1, TINCR, CRISP1, OR4C6, NDST4, LNX1, SPATA31A5, SPATA31A6, TRO, LRRC8D, LCE1F, NAMPT, CD300LF, MAN1C1,
ARHGAP45, BUB1B-PAK6, AQP6, KRTAP10-4, LNC-LBCS, AEN, SMIM11, MYCBP2, CHRNA6, STAT5B, C2CD4A, CMC4, CCDC51, KCNJ12, CBR1, PAIP2, ANKRD44, ACTR5, STC2, ADAMTS20, LEFTY2, RABL2A, NINJ2, DPEP1, MOCS2,
ATP6V0E2, TMA7, IL5, SLC35A3, PDPK1, DOK3, MIX23, ATP5MJ, PRELID3A, CATSPERT, SLC60A2, XRCC1, ACACB, ZNF213, DCT, CTSK, USP18, ZNF510, TRMU, MAB21L3, OR4A15, NAALADL2, KCNS2, RAD54L2, PLA2G4D,
ZNF479, ZNF670, EXOSC4, APOL2, COL5A3, ZBED1, IL10RA, RBM12B, TMEM156, PADI1, ADAM28, DPH6, NEUROD2, GRM2, DHRSX, CMSS1, STAP1, ZNF268, LIMD1, RAPGEFL1, LEMD3, S100A2, URB1, PHEX, TFR2,
KCNIP2, HSBP1L1, CXCL8, TMEM63A, SLC23A3, XCL2, OSBPL2, MED7, RAB10, DNASE1L3, CXXC5, N4BP3, SCN2A, SLC26A4, SACK1A, PARP9, PDE6G, HECA, SMOC2, KLK1, CD300E, TRIM63, CLEC3A, ARF1, TRHDE,
OR11A1, PRKCH, TLR5, MYH10, ZNF25, CASP10, RBM47, UBTFL1, TTR, SRPK2, TEDDM1, RPL28, FMO5, RBL1, SND1, FAM13C, RARS1, CALHM5, CCDC187, SPDYE8, NKIRAS1, DVL2, PNLDC1, TDRD1, SLC23A1,
SPG21, CDC37, SUPV3L1, CYTH4, GNS, ALKBH2, SERPINA2, WDR4, TRIM50, CIPC, AGRP, STARD10, CD22, TBC1D3, TNFRSF4, SLC30A5, ENOPH1, SEMA6D, SKIDA1, CAMKV, IFRD2, GPHN, NDUFV3, TBC1D3B, TBC1D3L,
TBC1D30, HUS1, FKBP6, PTH1R, UTP4, RNF227, VXN, EZHIP, CFAP90, SLC18A2, UNC5B, SPRYD3, RASA4, MMAB, LGALS12, OCA2, UBXN10, UBA1, KLC3, MLXIPL, CCDC106, KLK15, FADD, KCNN1, NIT1,
CCL16, ALOXE3, ACADSB, FASN, SLC47A2, CASP12, PLBD2, GHDC, SMAD9, SMKR1, ALDH18A1, MRPS24, TSPAN18, PRSS55, TBC1D26, GH2, GRAPL, ETF1, POLI, MAP4K2, PLS1, XPOT, TRAF7, GRM5, OLFML2A,
DHX34, PLXNA3, IKZF5, SBF1, PELP1, PFDN2, CA13, TDRD5, ARHGEF16, LITAF, SFXN4, OLFM1, ESRRA, RNF103-CHMP3, GDNF, SPDYE4, RASA4B, TMEM248, SACK1H, SACK1G, ZCCHC2, MVK, CYP11B1, COL20A1, ABCC3,
TRAP1, IZUMO2, PCDHA4, CLEC3B, NINL, FKRP, DESI2, GPM6A, ASB6, TRIM37, SLC2A9, NIBAN3, RBIS, MINDY4, SEPTIN7, NFILZ, GSTT4, REELD1, ITGAE, CAMKK2, KRTAP11-1, NICN1, CHMP4C, GDPGP1, LRRN4,
AGXT, LAMB3, MMS19, ADAP1, SLC25A34, IGSF10, LHX8, RPAIN, PEX11G, FCRL6, ITGB5, C1QBP, P2RX2, BPY2C, SORCS3, SNX31, DDI2, NPFFR1, MIEF2, ACO1, LHFPL1, LCN8, CYP1A2, NOX3, SPANXD,
HDAC7, DYDC2, TUBA8, NUP93, NACAD, DACT1, POLDIP2, ACBD7, CPM, CEACAM16, ZKSCAN7, PRSS58, ARL11, INS-IGF2, IPO9, DCAF8L1, SULT1C4, CLCNKA, CLPTM1L, LHB, GLMP, TGM5, DIDO1, ATP6V1C2, MIS12,
GNB1, CD33, HIGD1C, OR6J1, BRPF3, ASS1, ATG4D, PRAMEF8, TTC5, MPG, FAM216B, TREML4, GDE1, S100A9, IFI6, RHPN2, INS, BRMS1L, SFTPB, SUSD3, UFC1, GIMAP8, CIITA, PHKG1, GABRA1,
SIGLEC8, ZNF43, LRRC55, CCDC63, CCDC68, CABLES2, ZDHHC4, WNT3A, PDCD2L, PGAM4, NANOS1, PPBP, NEK10, PPARG, CSRP1, CD93, ZACN, FAM90A26, FAM187B, HLF, MYBL1, ZNF850, SRSF5, PIGO, HAAO,
NDUFS2, ATP6AP1, LYRM9, KLHL33, MFSD2B, IL9, MRPL37, ST3GAL5, GPR139, CHURC1-FNTB, SOAT2, FBXO25, HSH2D, MAGI1, SMTNL2, SPATA25, SNRNP35, ANO7, C1QTNF9B, NUP35, CEACAM7, SF3B2, AKNA, HEYL, TSTD1,
RIPK4, GPX5, UCMA, MT4, SQOR, ZNF723, CCDC197, H3C7, H2AB2, HSFX4, VMA12, SCYGR1, CIMIP2B, ATP7A, POTEM, PGK1, GCC2, FAM174C, MACROD1, IP6K1, FOXRED2, ZNRF3, MYBBP1A, SLC7A5, UQCR11,
RPUSD4, HSPBAP1, SIRAL1, KAT5, WEE1, MIPEP, CEACAM1, ITGA7, FTCDNL1, BEX2, CKMT2, MAT1A, GADD45B, TUG1, PTDSS2, HELT, PCDHGA5, PRM3, SDE2, OR9A4, KLRG2, ZNRF2, OR13J1, FBXO33, MORC2,
SMYD3, DAZAP1, RNF145, SGMS1, MDN1, SSH3, DHX35, ZBTB24, TMEM219, TCL1B, CPT1A, PNMA3, ZFP57, COLEC12, ZMAT3, SNRPA, GGT6, ISOC2, SIM2, CYB561, ZNF775, PIWIL1, CDKN2C, FAM131C, VPS33A,
SLC22A1, C1QC, TAMM41, LY6E, DGCR6L, COMMD8, ZMYM1, VN1R2, VPS16, FKBP5, MARCHF8, NPIPA6, SLC35H1, SLC33A2, SAGE1, NPM2, NKAIN1, ADAM12, LYPD1, BCL2L10, YBX2, PLA2G12A, OSGEPL1, EPHA8, SLC4A2,
USP36, MAP7, GDAP1, EGR4, CHCHD10, KIF16B, LACRT, HSPBP1, ZCCHC12, SLC22A24, ACY1, DHH, STAT5A, CREB3L2, SCGB1D1, ZSCAN10, JAKMIP1, RHOT2, HAGHL, GLRX2, ATP2C2, RSL1D1, TTLL10, IGFBP2, HHAT,
CCDC154, ACOX1, NPPA, NSD1, NCR3LG1, ZP4, LMTK3, DHRS7B, PICK1, AK1, LPAR2, CARD9, DDX4, ROM1, FITM1, POTEC, SHMT1, NPAS2, ZBED3, PTBP1, PRKAR1A, PRKAR1B, PSG11, NENF, ADAM29,
MMP11, KCNK17, NMRK2, GNB3, KLHL26, KIF17, APOA5, CIRBP, MAST2, RNASE1, GRIFIN, NWD2, ABCA2, DERL3, BORA, RPEL1, PRDM15, GRPEL2, PMVK, HSP90B1, KRT78, GMNN, NUDT14, WDR90, ECHDC3,
RALGAPA2, MORN2, NFAM1, CEP295NL, APOA4, KCNJ9, FN3K, RCHY1, SLC25A41, NRAS, ATXN2, TM4SF20, PKD1L2, SMARCD1, MZT1, DHX57, PLIN5, CELF1, PLAGL1, SDR9C7, SLC26A6, QRICH2, ARHGEF7, FMNL3, MAPRE2,
KDELR3, TXLNB, P3H4, CAMK1, RTKN2, SCARA3, NDUFS3, NDUFS6, RAB4A, IL15RA, ACHE, REXO2, ARAP1, FBXO44, UQCC2, DSCAML1, MYH14, RNF113B, GKN1, PTCHD3, ZAR1L, TNPO2, F3, MYEOV, SLC1A6,
PDF, SPCS1, SATB2, CC2D1A, CAPN1, JRK, YIPF2, TIMM29, CFAP298, VPS26C, SMIM26, GPR15LG, CFAP298-TCP10L, CHLSN, SAXO3, GGA2, LGALS9C, SHANK2, RSPH9, DDI1, OR2C1, SERPINB2, GPR142, RIN3, ABLIM1,
PHGR1, NYX, SEL1L3, NFKBID, SCNN1B, COL9A2, IL9R, NEIL2, MESP2, TMEM178B, ANTXRL, ILDR1, IL3RA, KLK5, FBXL20, SLCO1A2, CATIP, DOCK2, SEC14L6, TNFRSF10A, HSD17B4, SLC29A2, TBC1D9B, ITM2C, PRAMEF19,
CXCR1, AQP4, KLHL3, TNXB, SV2A, GRTP1, PLCG2, CST4, AKR1B10, PWWP2A, SPTBN5, OMP, BOLL, TMEM182, MPV17, MCTP1, SLC27A2, ALOX15B, FAM25G, TIMP2, SLC7A4, IPO8, CMPK2, DAND5, SLITRK2,
POTEG, PEX11A, TRAPPC2L, USP38, JUP, KCTD11, EIF3G, PRAP1, CCDC166, FLCN, RASEF, THEM5, SMG8, ANXA7, PYGM, KRTAP9-1, PAIP1, EPPK1, KLHL23, LTB4R, SNX15, FANCD2OS, MMRN2, FXYD7, KRTAP4-9,
EMC1, MIF4GD, KRTAP5-2, NDUFB7, PSMF1, SP8, AIRE, PRAMEF1, CDK10, UBE2I, BRICD5, RNF2, MSANTD3-TMEFF1, WNT8B, TMEM123, SLC28A3, MOGAT2, MOGAT3, TNS1, CD164L2, FBXW2, OR1L8, PTGER1, SLC26A11, SPRR1B,
HAUS8, EBNA1BP2, PAIP2B, ZNF180, VAMP5, SLC30A2, SCNN1G, ESRRB, ZNF710, RPLP2, DDR1, CCDC146, CCDC141, ADTRP, SIRPB1, TTC39A, PPFIA1, CYB561D1, CYB561D2, OCEL1, CELA3B, THAP6, NCMAP, DDIT4L, NPPB,
DNER, PI16, SLC26A7, LRRC8E, TVP23C-CDRT4, SLC6A6, MED25, MPST, LAX1, BTN3A1, PLEKHG7, TIMCC, KLHL35, RNF151, P2RY8, FFAR3, ISM2, SPSB1, IFITM2, COX7A1, TM6SF1, RAB43, PLCXD1, RC3H1, CYP3A7-CYP3A51P,
CIDEB, ITFG1, TMEM238, HCN2, CDK3, ZNF575, FGGY, TLR9, MYH16, NDUFC2, RNF113A, DUS2, IFNL1, CLSTN1, MRPL36, MRPL30, PPM1N, GTF2E2, BEST4, WDR93, RNF181, TAF11, GNB1L, GPR37L1, SHROOM2,
CYP4F3, PIRT, ATCAY, TFF1, FAM47A, LPIN1, CASZ1, RAX2, NCKIPSD, TGIF2, FAM234A, KYAT1, RFLNA, PACC1, MAB21L4, SLC49A3, MARCHF9, CGB3, H4C7, PRAMEF18, LY6L, H2AC19, RTL10, SYSRN, TMT1B,
H2BC4, SLC67A2, FAHD2B, COPS2, FBXO39, ARMCX5, SSX4, DGKQ, RAMP3, THSD4, XCL1, CABS1, OR2B2, LYST, ZSCAN5A, CARD16, P3H3, KRTAP10-11, CAPN13, PCDHA2, PTP4A1, SSBP3, SLAMF7, ASIC4, OR52E2,
SLC25A38, HNRNPA3, MTX1, COPS4, ALKBH8, OXSM, CRYBB3, KRT40, MC2R, DCHS1, CLCN4, RBMY1F, RBMY1E, C1QB, OR13C3, SNX2, PKP1, MEGF6, CYB5R2, OSBPL1A, UQCRC2, AMZ1, ADGRB2, ZNF683, FLAD1,
FMC1-LUC7L2, CBLL2, TRIML1, TEX29, IL18RAP, WNT1, G3BP1, PLAC8L1, CDADC1, KRT34, IL24, ABHD14A-ACY1, GPR148, RDM1, WDR13, OR8B2, OR8B3, OR5B2, OSTM1, GLRB, SLC17A8, CRYBA1, ZNF33B, RAB40AL, KISS1,
TEX19, IL19, MS4A2, CCDC183, SMR3A, APELA, CLEC4M, KCNF1, TMEM202, SPATA31E1, EFCAB3, PSMD8, OR10J1, ERICH2, CLIC2, SOWAHA, CTF1, TMEM150A, KRTAP25-1, ZKSCAN1, PIP4K2A, NR2E3, SLITRK5, OR2AP1, OR1J2,
IL36RN, LRRC74A, OR2H1, ISX, USH2A, PPP1R12B, CEACAM21, FAM171B, TCF19, ZNF396, GALNT5, CD101, GALC, ABRACL, NPB, MACC1, RAVER2, NDUFB8, EPHB3, ITIH4, ATP1A2, RAC2, CHD1L, BCR, ATOH8,
BFSP2, LGI3, PFDN6, PLP1, CD68, ACTL7A, NQO2, GFPT1, SFTPC, TNFAIP3, SLC9C2, SGK3, PAPPA2, MFAP5, SFXN1, NUP210L, LRRC53, UMOD, MFF, HYAL2, SRP19, NBPF19, NDST3, TRIM10, NANOS2,
CD276, LRRTM3, HPCAL1, IYD, ATP6V1F, ARAP3, CDA, GJA5, TUFM, SERGEF, PPP1R15A, KLF12, AAK1, LIPF, COX7C, OAS1, PIK3CG, CD48, OR8D1, CALCB, ZNF638, RPL14, SH3TC1, PLCB1, COG2,
GLI3, SH2B1, ADIG, PHTF2, SLC35A1, METAP2, HADH, HSPA12B, UGT2B4, TSPAN1, ENKUR, IL38, CYP2C8, SLC2A7, HTRA2, MYH7, POMGNT2, LCE3C, GRK3, PLAAT4, LORICRIN, SCYGR3, HSFX2, ALG3, QRFP,
LHX9, PWP1, SCNN1A, BCOR, CCL14, MRAS, DEFB4A, DFFA, OR51F1, NHS, LONP1, SHISA3, DCAF13, C2CD2L, GALP, BLOC1S3, STK33, ACY3, S100A6, ASPSCR1, NOL8, GAA, ZNF202, ZNF589, SYCP2,
CCR6, CATSPERD, CENPP, COASY, HNRNPDL, NEURL2, ELOVL1, EEF1AKMT4, CCN4, CFH, EIF4E1B, CAMKK1, GOLGA8A, VMO1, KRTAP1-4, CLINT1, GLT8D2, RIN1, INSL3, EFCAB10, KRTAP10-3, MPHOSPH10, RAB27B, SOS1, CTSG,
DLX2, CHCHD6, FOXP4, DOCK1, CFDP1, TSR2, TAPBPL, LRRC10, AQP12A, TTC17, PROK2, SNCB, COL17A1, MAPK3, MAPK8, PAGE1, SH2D4A, CD5L, HOXD9, UGT8, SCML4, KIF6, PRSS8, POM121L12, KRT38,
CMC2, TFB2M, ACCSL, RGS16, RFX5, GAGE10, ARHGAP23, GAL3ST3, TMEM108, EDNRA, OR6C74, ALDH1L2, WNT2B, PSMA3, PDCD1, PRNP, PRPF6, SLC27A3, FUT9, LCE2D, FSTL3, VCAM1, HTR4, ZNF317, EIF3B,
MKKS, CNST, MYNN, HNRNPUL1, DCAF17, ZNF648, ISLR2, DEF6, MAFG, TMEM184A, TMEM222, TMED10, MAP3K2, CCDC86, SGCA, RHEB, DHX36, ANKRD42, TMEM39A, PRDM1, ITIH6, GJB7, SPPL2C, GPT2, TUBG2,
MYO16, GINM1, HYDIN, NUDT19, TBC1D22B, PFDN5, ERLIN1, KLKB1, TMEM217, GNAO1, TDRD9, BIRC7, FRA10AC1, PLEKHB2, MYOM3, RITA1, YWHAZ, FAM86B2, FAM86B1, UBE2V1, SNX8, AKR1C1, NEU4, EML1, BCL7C,
EP400, SH2D5, SSTR1, ELMO3, MCEE, SPINK5, HTR5A, PTX4, DIXDC1, SLC26A3, LRRC8B, WDR87, ARHGEF4, CCNB1IP1, ZBTB2, VCX2, ATP6V1B2, ARHGDIA, TBX21, CDC16, RALGDS, IRF3, HMCN2, GOLGA6L2, HCN1,
NAAA, OR2A12, HAPLN1, TLR2, ZNF24, SLC9A3, LZTS1, CCR2, OBP2B, VCX3A, LOC100288966, HCFC2, ROPN1, CNTN1, SYT16, GPX1, HNRNPCL3, THBS3, ARMC3, EEF2KMT, ABCC10, CEACAM5, CNIH1, KRT86, ZNF225,
CXCL10, PHF19, RNF144B, MAN2C1, AK7, TPRA1, PYCR3, FCSK, CLXN, CFAP157, CIBAR1, GCNA, NPIPB12, TMEM217B, SPMIP9, COXFA4L2, BCL2A1, ITGAV, CFB, UPK1B, HLA-DQB2, PSMB9, LRIF1, SLC17A5, SLC17A3,
SYT4, TTC28, BOK, PPT1, U2AF1L4, TC2N, TM4SF19, CASQ2, CDC42EP2, KRT32, XRCC5, ACTN2, ALG2, KRTAP3-1, LOXHD1, HMGB4, CLEC1A, CSF1R, CCNI2, MOK, MOG, RGS8, PSG9, IDI2, SOSTDC1,
FANCI, CA5B, IGLL5, SLC6A20, DAPL1, CTSH, ZIM3, FXR1, CDH17, B4GALNT2, SIGLEC11, CHST12, ACSBG2, NT5DC4, ANKRD53, RBM22, EPHA1, FGG, TAAR8, PEF1, TRAPPC8, KLK9, ZNF843, KHDC1, MRPL14,
POLN, SCARF2, TEKT5, KRT6B, KRT6C, LTA4H, KANSL1L, SERPINA3, PPIAL4E, TECPR2, CDY1, C2CD4C, FAM209B, CGB7, PARD3, OR10Z1, CPA5, NPHS2, OR5D13, SCN11A, KXD1, SULT2A1, TNP2, FBP1, WFDC6,
ZNF623, BRWD1, WDR48, NODAL, ZMIZ2, ZNF787, CXCR6, GLRX5, SV2B, OR14C36, CEBPE, CTNNA1, UBAP1L, ZBP1, GABRB3, DNAH14, RNF111, PAMR1, FYCO1, ERICH3, MRGPRE, SOWAHD, ARHGAP27, KRTAP5-10, SCAF11,
EBF3, SPTBN1, LRCOL1, FICD, CHN1, KIR3DL3, CPZ, KRT10, LAD1, ONECUT3, SPATA32, RORB, OR14K1, ZNF678, BPIFA1, RPRM, PACRGL, TRIM22, OR4D10, FZD5, CYP2B6, PRAM1, AK9, TNRC6A, ADIRF,
NUTM2D, NUTM2B, NUTM2A, MGAT5B, NIFK, MMP8, PPFIBP1, CTNND1, KRTAP10-8, GLT6D1, ITPKA, TRPM3, CD82, PIK3R5, DGAT2, OR51Q1, MYCL, MSLN, RRAS2, PIF1, IFNK, TOMM7, FRMPD1, EIF3I, NTNG2,
CPOX, PARD3B, UCHL1, DCAF15, TMEM8B, GALNT8, MAGEC2, CLASP1, KRTAP13-4, RHOV, HOXB1, DHRS1, OSBPL10, KRTAP4-6, KRTAP12-4, NTMT1, RNASE7, ZNF169, EMC7, EXOC5, TSPEAR, SIMC1, RAMP1, RAMP2, STAP2,
FAM9C, DEFB105B, TMEM132C, TSNAX, ITIH2, SPACA3, SYNGR1, LUZP2, FBXL15, SPHK2, PRELID2, NOP9, ASGR2, RNF133, PGBD4, LGALSL, TAS2R19, ERC2, BHMT2, SLC37A3, KRT79, ATG16L1, MANEAL, GNAS, TREML2,
MRO, SETSIP, RNF4, LRRC69, STX7, KYNU, KLHL24, PLK5, TRIM40, ZNF354A, PAEP, CSNK1E, CD74, TPM3, TPM1, OR5AR1, NLRP10, ABHD14A, KIAA0319, GUCY2C, RGL4, EIF6, SYCE2, OTUD6A, HAUS3,
TNFAIP2, ARSJ, DIRAS2, TNIP1, SEC61B, ZNF41, DMRTC1B, CD300C, PDE7B, DCUN1D1, AIFM3, REPS1, RPS19BP1, LRRC52, CCDC148, LMO2, IFT172, GFOD2, GSTM2, DUSP14, FCGBP, APLN, IQCK, SPESP1, HYAL4,
G3BP2, PDLIM2, GPR151, PKP4, ATXN7L1, RAB19, DCBLD1, SEC23B, SON, PON1, DIS3L, CD163L1, PPP1R9B, NANOS3, RSPH6A, ADAM32, DDB1, KLRK1, SERPINA12, ADGRE5, OR1I1, AKAP14, ARHGEF5, MED24, MYO7B,
WIPI2, PDE6D, LILRA4, STK17B, SOX1, STAU2, SDHAF4, GOLGA7, ENPP4, ENPP5, UPK3B, CFHR5, ZNF852, DNAJC6, GUCA1C, CES3, SAC3D1, FRMD3, HINT1, LIPM, OR5H2, CDX4, LRFN2, LRFN1, MTNR1A,
RPS12, PTPRF, PTPRD, PTPRA, MAP1LC3A, DEFB1, RAB11A, CLDN2, SNX22, ERVFRD-1, CHODL, APOBEC3A_B, ANXA11, OR4F6, TEK, S1PR3, RPL18, BRSK1, SF3A3, ARHGEF38, C1QL3, ZNF253, CREB3L1, CREB3L4, ATF7IP2,
SLC12A6, TUBB2A, PIWIL3, CRACR2B, ZFP3, CTNNBL1, TSPO2, PCK2, SAA2, PHLDB1, NBPF6, IL7R, BCDIN3D, FGFBP3, TAS1R2, TMEM119, PMP22, AP5M1, ZNF358, TUBA4B, HTR3E, ABR, VSIG8, ST6GALNAC6, REP15,
CCHCR1, CINP, OR52K2, SLC25A2, TPRG1L, IGSF21, TRIM38, APOBEC3G, BAZ1A, TBC1D32, ASPNAT, ADD3, FAIM, PLEKHA2, CNNM3, GPR37, APLP2, CLDN18, ZNF525, BCL11B, RCAN2, ST6GALNAC4, OTOA, CES4A, CRYBG1,
LARS1, TUT4, ECPAS, GRAMD2B, TEDC2, SCYGR4, PGAP4, TCEAL9, CCN6, TAFAZZIN, SPATA46, DYNLT4, FREY1, H2BW1, CFAP73, TMEM269, MYMK, ZNG1F, OOSP4A, RLIG1, AGA-DT, ZNF606-AS1, WHR1, MIURF, SLC67A1,
CIROZ, LASP1NB, OR9H1, SLC25A32, TULP4, DNAJB9, PPP1R3B, TSPY10, RNASEK, CENPM, STK31, UBE2B, MTHFR, SIRT1, SCO2, THAP5, RRAGB, PTPRS, GIGYF1, CCDC169-SOHLH2, OSGEP, PNPLA8, CDKL3, HPS5, SMIM45,
ALPL, NUP188, SSBP4, RMND1, FMR1, HMBS, BLOC1S1, YBX3, AFF2, PDPR, PLD3, SMIM19, ABCB6, ABCB8, HSFX1, TRAPPC9, CDK20, CLUH, MBTD1, PNPO, PCDHGA8, COX6A2, CD248, KLHL42, HGH1,
PCP2, TBC1D17, EPB41L4B, SLC13A3, RHEBL1, ZSCAN2, ACOX3, TRIP6, TBK1, NBPF3, ARFGEF2, SLC7A2, IPO4, DUS4L, JPH1, TRPM7, BCAS3, BNIP3L, RTN4RL2, NDUFAF1, SYNRG, SMG1, GEMIN5, EIF3H, EIF3E,
RALB, PUS7, PGM2, SAYSD1, DDX51, HMGA2, NFX1, UTP18, TET3, CACUL1, SNAI1, SET, FGF6, DDX54, EMC2, DCHS2, DNAAF5, IFT122, CPLX3, ATOH7, CDK16, SLC35B2, ZBTB37, SGTA, KCNE4,
UMODL1, IGF2BP3, RPUSD1, GNAT2, CD2BP2, HEXA, MAN1B1, SNX5, KHSRP, EML4, XKR9, ATXN3, ERN1, TNNT2, THAP7, GNL2, GLYR1, TRIP4, PATZ1, RNF212, NAPSA, RBM19, SCAND1, RAD23A, LDHA,
KHDRBS1, GJA3, DNAJC2, PTEN, OR2A2, SYNJ2, SLC25A13, BIK, UTP20, ARF6, RAB11FIP2, DOLK, LACTB2, SUPT3H, PRKCA, OAF, TAF8, PICALM, CCND3, AATF, ABHD14B, SCAMP3, THBS2, NTHL1, TMEM265,
POLR1G, SGO1, PCLAF, MCRIP1, RIOX2, ARSL, GATD1, PLPP2, DOP1B, SEPTIN11, SMIM36, MYOCOS, BEX3, ACOD1, VCF2, DCPH1, CADPS2, ADSL, CDC42EP1, BPNT1, BCL6, BCORL1, AMT, BEAN1, CFAP47,
CALHM2, BPIFB6, AMIGO1, ARHGAP22, CABP7, ARL10, ACTR3C, ARMCX6, ALDH2, ANKRD1, ATP6V1C1, CDCP1, CD180, ARSK, ATRAID, BTF3L4, ATP2A2, BMP7, B3GNT3, CCDC30, ARRDC5, CCT6A, ARSG, AVEN, BTC,
ANKRD27, CHAMP1, ALOX15, AKAP12, ARID3A, ACR, AGA, C1QL1, ANKRD28, CCDC125, C2CD2, ARMCX5-GPRASP2, ARMC2, ASB1, CCDC134, CC2D1B, CCER1, BRIX1, C3AR1, ALDOC, ACAP1, ACAP3, ATP23, ATOSB, BRME1
